# U4/U6 x U5 tri-snRNP complex

Organism: Dictyostelium discoideum
Source: Gene Ontology annotations
Aspect: cellular component
Evidence codes: IBA biological aspect of ancestor; IEA electronic annotation; ISS sequence or structural similarity

A ribonucleoprotein complex that is formed by the association of the U4/U6 and U5 snRNPs.

Genes annotated directly (9):
- prpf31 (pre-mRNA processing factor 31): part of, IEA; ISS
- snrpE (small nuclear ribonucleoprotein E): part of, ISS; IBA; IEA
- txnl4a (DIM1-like protein): part of, IEA; ISS; IBA
- lsm7 (LSM domain-containing protein): part of, ISS
- lsm8 (LSM domain-containing protein): part of, IEA; ISS; IBA
- DDB_G0281621 (SART-1 family protein): part of, IEA; IBA
- lsm4 (LSM domain-containing protein): part of, ISS
- snrpF (LSM domain-containing protein): part of, ISS
- prpf3 (U4/U6 small nuclear ribonucleoprotein): part of, IEA; ISS; IBA

Genes annotated directly: part of, ISS; IBA (6):
- lsm2 (LSM domain-containing protein)
- lsm3 (LSM domain-containing protein)
- lsm5 (LSM domain-containing protein)
- lsm6 (LSM domain-containing protein)
- prpf4 (U4/U6 small nuclear ribonucleoprotein)
- prpf6 (PRP1 splicing factor domain-containing protein)

Genes annotated directly: part of, IBA (7):
eftud2, snrpD2, DDB_G0280121, DDB_G0289453, prp18, snrpb, nhp2l1

Identifier: GO:0046540
Synonyms: U4/U6.U5 snRNP complex
Parent terms: is a spliceosomal tri-snRNP complex
